REACTOME_SYNTHESIS_OF_BILE_ACIDS_AND_BILE_SALTS_VIA_7ALPHA_HYDROXYCHOLESTEROL
Mus musculus, MSigDB 2026.2.Mm, Reactome pathways

Synthesis of bile acids and bile salts via 7alpha-hydroxycholesterol

Exact source: R-MMU-193368

Members (28):
Abcb11, Abcd3, Acot8, Acox2, Akr1c12, Akr1c13, Akr1c14, Akr1c18, Akr1c19, Akr1c20, Akr1c21, Akr1c6, Akr1cl, Akr1d1, Amacr, Baat, Cyp27a1, Cyp7a1, Cyp8b1, Hsd17b4, Hsd3b7, Ncoa1, Ncoa2, Nr1h4, Rxra,
Scp2, Slc27a2, Slc27a5
